Organism: Rattus norvegicus
Source: miEAA, GO Annotations indirect mature

microRNAs (3):
rno-miR-106b-5p, rno-miR-182, rno-miR-93-5p

microRNA set: Rb-E2F complex (GO:0035189)
